LEUKOENCEPHALOPATHY, PORPHYRIA-RELATED
Rattus norvegicus, Rat Genome Database disease ontology annotations

This disease is an autosomal recessive disorder characterized by the onset of variable and slowly progressive neurologic abnormalities in childhood or adolescence with survival to late adulthood. Features include spastic paraparesis, cerebellar ataxia, peripheral axonal neuropathy, ocular abnormalities, and leukoencephalopathy affecting the deep cerebral white matter on brain imaging. Laboratory studies show variably increased plasma and urinary levels of delta-aminolevulinic acid (ALA), porphobilinogen (PBG), and uroporphyrin due to decreased HMBS enzyme activity.

Identifier: DOID:9008772
Synonyms: LENCEP
Parent terms: is a porphyria; is a Leukoencephalopathies
Evidence codes: ISO sequence orthology

Genes annotated directly (1):
- Hmbs (hydroxymethylbilane synthase): ISO from OMIM; ISO from ClinVar PMID:10657149
